Viverricula indica: curated Gene Ontology annotations
Source: UniProt-GOA
Evidence codes: ISS sequence or structural similarity

mitochondrial inner membrane (cellular component, GO:0005743)
- MT-CYB (Cytochrome b): located in, ISS
